ind (intermediate neuroblasts defective)
Drosophila melanogaster, TFLink, small-scale evidence

Targets (3):
- ac (achaete): electrophoretic mobility shift assay [REDfly]; PMID 20965965, 17360441
- Dr (Drop): electrophoretic mobility shift assay [REDfly]; PMID 19795518, 20965965
- ind (intermediate neuroblasts defective): experimental interaction detection [REDfly]; PMID 17224261, 20965965; experimental interaction detection [REDfly]; PMID 17224261, 20965965
